Gene set: PMC10961392__F2
Species: Homo sapiens
Database: Harmonizome dataset PFOCR Pathway Figure Associations 2024
Description: Recent advances of myotubularin-related (MTMR) protein family in cardiovascular diseases (Pathway Figure Optical Character Recognition, )
Study: PMC10961392
Link: https://pfocr.wikipathways.org/figures/PMC10961392__F2.html
Set type: pathway
Association: protein-pathway associations extracted from figures in published literature
Measurement: association by literature curation

Genes (13):
- CGAS (cyclic GMP-AMP synthase)
- CRH (corticotropin releasing hormone)
- MTM1 (myotubularin 1)
- MTMR1 (myotubularin related protein 1)
- MTMR14 (myotubularin related protein 14)
- MTMR2 (myotubularin related protein 2)
- MTMR3 (myotubularin related protein 3)
- MTMR4 (myotubularin related protein 4)
- MTMR6 (myotubularin related protein 6)
- MTMR7 (myotubularin related protein 7)
- MTMR8 (myotubularin related protein 8)
- MTMR9 (myotubularin related protein 9)
- RYR2 (ryanodine receptor 2)
